Eyelids Fail To Open (MP:0005176)
Mus musculus, Enrichr library KOMP2 Mouse Phenotypes 2022

Set type: genes associated with a phenotype
Resource: https://www.mousephenotype.org/

Genes (10):
Barx2 Bmp4 Diaph3 Kat14 Prepl Pus1 Rnf168 Spp1 Slc20a2 Svep1
